# adenosine transport

Organism: Gallus gallus
Source: Gene Ontology annotations
Aspect: biological process
Evidence codes: IEA electronic annotation

The directed movement of adenosine, adenine riboside, into, out of or within a cell, or between cells, by means of some agent such as a transporter or pore.

Genes annotated directly (3):
- SLC29A1 (solute carrier family 29 member 1): involved in, IEA
- SLC29A3 (solute carrier family 29 member 3): involved in, IEA
- SLC29A4 (solute carrier family 29 member 4): involved in, IEA

Identifier: GO:0032238
Parent terms: is a nucleoside transport
